# endothelial cell-cell adhesion

Organism: Gallus gallus
Source: Gene Ontology annotations
Aspect: biological process
Evidence codes: IEA electronic annotation

The attachment of an endothelial cell to another endothelial cell via adhesion molecules.

Genes annotated directly (1):
- CCN3 (cellular communication network factor 3): involved in, IEA

Identifier: GO:0071603
Parent terms: is a epithelial cell-cell adhesion
